Organism: Xenopus laevis
Source: Alliance of Genome Resources disease annotations
Evidence codes: IEA electronic annotation

Associated genes (1):
- crb1.L (crumbs 1, cell polarity complex component L homeolog): implicated via orthology, IEA based on CRB1 (Hsa)

Disease: Leber congenital amaurosis 8
A Leber congenital amaurosis that is characterized by night blindness and thick unlaminated retinas and has material basis in mutation in the CRB1 gene on chromosome 1q31-q32.
Identifier: DOID:0110079
Synonyms: LCA8
Parent terms: is a autosomal recessive disease; is a Leber congenital amaurosis
